Gene set: BL2442 (RNF4)
Species: Homo sapiens
Database: Harmonizome dataset NURSA Protein Complexes
Set type: protein complex
Association: protein-protein complex associations by identification of protein in complex recovered using IP-MS
Measurement: protein complex by immuno-precipitation followed by mass spectrometry

Genes (235):
ACACB, ACTB, ACTC1, ALDOA, ALYREF, ANXA1, ANXA2, ASH1L, ATF7IP, BRIX1, BUB3, C4B, CBLL1, CCAR2, CCT8, CDC5L, CDK12, CEP152, CPSF6, DDB1, DDX17, DDX21, DDX39A, DDX46, DDX5,
DDX50, DHX15, DHX9, DIDO1, DKC1, DLAT, DLST, DNAJC9, DSP, EBNA1BP2, EEF1A1, EEF1A2, EEF1D, EEF1G, EFTUD2, EIF2S1, EIF4A1, EIF4A2, EIF4A3, ELOA, ENO1, EPRS1, EXOSC10, EXOSC6, EXOSC9,
FASN, FBL, FBLL1, FIP1L1, FLNA, FNBP4, GAPDH, GAR1, GATAD2A, GLYR1, GTF2I, GTF3C3, GTPBP4, H1-1, H1-10, H1-3, HCFC1, HDAC1, HNRNPA1, HNRNPA2B1, HNRNPA3, HNRNPAB, HNRNPC, HNRNPD, HNRNPH2,
HNRNPK, HNRNPM, HNRNPR, HNRNPU, HP1BP3, HSD17B4, HSP90AA1, HSP90AB1, HSP90B1, HSPA1B, HSPA1L, HSPA5, HSPA6, HSPA8, HSPB1, ILF2, ILF3, KARS1, KIF14, KIF23, LARS1, LDHA, LMNA, LUC7L3, LYAR,
MARS1, MATR3, MDC1, MIOS, MKI67, MSH6, MTREX, MYBBP1A, MYH9, NACA, NAT10, NDRG1, NF2, NIPBL, NOLC1, NOP2, NOP56, NOP58, NPM1, NUCLEOLIN, NUDT21, NUMA1, PARP1, PAXBP1, PBRM1,
PCBP1, PCBP2, PDCD11, PGK1, PHGDH, PKM, PLEC, POLDIP3, POLR1A, POLR1C, POLR1E, PPP1CC, PRDX1, PRDX2, PRPF19, PRPF4, PRPF8, PSMB1, PUF60, PWP2, RAB1B, RACGAP1, RAD50, RAN, RBM15,
RBM23, RBM28, RBM39, RBMXL1, RFC1, RFC2, RFC3, RFC4, RFC5, RNF4, RPL10, RPL10A, RPL13, RPL13A, RPL15, RPL17P39, RPL18, RPL18A, RPL19, RPL3, RPL4, RPL6, RPL7, RPL7A, RPL8,
RPL9, RPLP0, RPS2, RPS3, RPS3A, RPS4X, RPS4Y1, RPS6, RPS7, RPS8, RPS9, RRBP1, RSL1D1, RUVBL1, RUVBL2, SAFB, SCAF11, SET, SF3B3, SFPQ, SMARCA1, SMARCA4, SMARCC2, SMARCE1, SNRNP200,
SNRPB2, SRRT, TAF15, TARDBP, TBL3, TCOF1, TJP1, TKT, TOP1, TOP1MT, TOP2A, TOP2B, TPR, TRIM21, TRIP13, TUBA1B, TUBA3E, TUBB, TUBB4B, U2AF1, U2AF2, UBA1, USP9Y, UTP18, VIM,
VIRMA, WDR24, WDR3, WDR36, WRNIP1, WTAP, XRCC6, YWHAE, YWHAG, ZC3H13
